Organism: Homo sapiens
Source: Harmonizome dataset DisGeNET Gene-Disease Associations
Set type: disease
Association: gene-disease associations curated from genetic association studies
Measurement: genetic association by data aggregation from genome-wide association and other genetic association studies

Genes (34):
- NPM1 (nucleophosmin 1)
- RAPH1 (Ras association (RalGDS/AF-6) and pleckstrin homology domains 1)
- TIA1 (TIA1 cytotoxic granule associated RNA binding protein)
- TNFSF8 (TNF superfamily member 8)
- CXCR3 (C-X-C motif chemokine receptor 3)
- IL10 (interleukin 10)
- KIT (KIT proto-oncogene, receptor tyrosine kinase)
- ACSBG1 (acyl-CoA synthetase bubblegum family member 1)
- B2M (beta-2-microglobulin)
- INS (insulin)
- IL1A (interleukin 1 alpha)
- FOXP3 (forkhead box P3)
- CCR4 (C-C motif chemokine receptor 4)
- SOCS3 (suppressor of cytokine signaling 3)
- IL1B (interleukin 1 beta)
- PDLIM7 (PDZ and LIM domain 7)
- TOX (thymocyte selection associated high mobility group box)
- NCAM1 (neural cell adhesion molecule 1)
- CCR3 (C-C motif chemokine receptor 3)
- SMUG1 (single-strand-selective monofunctional uracil-DNA glycosylase 1)
- CD8A (CD8 subunit alpha)
- HLA-DQB1 (major histocompatibility complex, class II, DQ beta 1)
- CXCR4 (C-X-C motif chemokine receptor 4)
- IRF4 (interferon regulatory factor 4)
- IL1RN (interleukin 1 receptor antagonist)
- PRDM8 (PR/SET domain 8)
- ALK (ALK receptor tyrosine kinase)
- TYK2 (tyrosine kinase 2)
- FCGRT (Fc gamma receptor and transporter)
- TNFRSF8 (TNF receptor superfamily member 8)
- IL4 (interleukin 4)
- PDGFRA (platelet derived growth factor receptor alpha)
- SATB1 (SATB homeobox 1)
- IL2 (interleukin 2)

Set: Lymphomatoid Papulosis
Link: https://www.disgenet.org/browser/0/1/0/C0206182
